Organism: Homo sapiens
Source: Harmonizome dataset Kinase Library Serine Threonine Kinome Atlas
Set type: kinase
Association: substrate-kinase associations from high-thorughput phosphoproteomics data
Measurement: protein phosphorylation by PSPA

Genes (100):
TWIST1, HEXIM1, VDR, NCF1, BTK, PRICKLE3, PLEK, SOX9, SRSF4, SRSF7, SRSF2, RPP38, ORAI1, PLXNB1, IL2RA, ZFYVE26, UBE2O, GANAB, CD74, TACC2, BIRC6, H2BC3, MARCKSL1, MRE11, NEO1,
SHC1, FRMD4B, GATA2, GATA1, ADD3, ADD2, ADD1, LDB1, BCCIP, PRRC2A, HPSE, CRYBG1, CDC42BPA, MSH6, KIT, ARHGAP9, MAPKAP1, TACSTD2, S1PR1, CENPA, PLEKHA5, RASAL3, SLC12A5, PPM1H, ACAP1,
KDM1A, ZCCHC17, DSP, FAM219A, CHERP, AEBP2, RASGRP3, PHF2, PFKP, ANKRD33B, MIDEAS, PTPN22, ABCB1, FGG, FHOD1, COBLL1, ILF3, PGBD3, NSD2, CYTH2, HOXA9, GNS, AGAP3, FGF1, FEN1,
PRM2, SF1, NOP56, LIMK2, KCNH2, PTPN6, RALA, KCNK12, NUMB, NOLC1, FXYD1, IFI16, INCENP, MTCL2, SUPT16H, FHDC1, DUOX1, MAP3K11, GRIN1, SRRM2, MARCKS, EDNRA, NSD1, NHERF1, GRM7

Set: PKCG
protein kinase C, gamma. Protein kinase C (PKC) is a family of serine- and threonine-specific protein kinases that can be activated by calcium and second messenger diacylglycerol. PKC family members phosphorylate a wide variety of protein targets and are known to be involved in diverse cellular signaling pathways. PKC also serve as major receptors for phorbol esters, a class of tumor promoters. Each member of the PKC family has a specific expression profile and is believed to play distinct roles in cells. The protein encoded by this gene is one of the PKC family members. This protein kinase is expressed solely in the brain and spinal cord and its localization is restricted to neurons. It has been demonstrated that several neuronal functions, including long term potentiation (LTP) and long term depression (LTD), specifically require this kinase. Knockout studies in mice also suggest that this kinase may be involved in neuropathic pain development. Defects in this protein have been associated with neurodegenerative disorder spinocerebellar ataxia-14 (SCA14). [provided by RefSeq, Jul 2008] (NCBI Entrez Gene Database, 5582)
